GO term: bicarbonate transmembrane transporter activity
Species: Mus musculus
Database: Gene Ontology annotations
Description: Enables the transfer of bicarbonate from one side of a membrane to the other. Bicarbonate is the hydrogencarbonate ion, HCO3-.
Identifier: GO:0015106
Synonyms: hydrogencarbonate transmembrane transporter activity
Parent terms: is a transmembrane transporter activity
Child terms with annotated genes: sulfate:bicarbonate antiporter activity (2); monoatomic cation:bicarbonate symporter activity (13); bicarbonate:monoatomic anion antiporter activity (16); bicarbonate channel activity (2)
Aspect: molecular function
Evidence codes: IBA biological aspect of ancestor; IDA direct assay; IEA electronic annotation; IMP mutant phenotype; ISO sequence orthology; ISS sequence or structural similarity

Genes annotated directly (12):
- Cftr (CF transmembrane conductance regulator): enables, IMP PMID:21976599; ISS; IEA; ISO
- Slc26a10 (solute carrier family 26, member 10): enables, IBA
- Slc26a3 (solute carrier family 26, member 3): enables, IMP PMID:21976599
- Slc26a6 (solute carrier family 26, member 6): enables, IDA PMID:11842009; IDA PMID:12217875; ISO
- Slc26a7 (solute carrier family 26, member 7): enables, IMP PMID:12736153
- Slc26a9 (solute carrier family 26, member 9): enables, IDA PMID:15800055
- Slc4a1 (solute carrier family 4 (anion exchanger), member 1): enables, IDA PMID:23878365; ISS; IEA; ISO
- Slc4a10 (solute carrier family 4, sodium bicarbonate cotransporter-like, member 10): enables, IEA
- Slc4a11 (solute carrier family 4, sodium bicarbonate transporter-like, member 11): enables, IBA; IEA; ISO
- Slc4a3 (solute carrier family 4 (anion exchanger), member 3): enables, IEA; ISO
- Slc4a7 (solute carrier family 4, sodium bicarbonate cotransporter, member 7): enables, IEA
- Slc4a8 (solute carrier family 4 (anion exchanger), member 8): enables, IEA; ISO

Further genes annotated to more specific terms (19):
Slc39a6, Slc39a4, Slc4a5, Slc26a1, Slc26a11, Best1, Best2, Slc26a2, Slc39a12, Slc4a9, Slc39a5, Slc26a5, Slc26a8, Slc39a10, Slc39a14, Slc39a8, Slc4a2, Slc26a4, Slc4a4
